Organism: Homo sapiens
Source: Harmonizome dataset GeneSigDB Published Gene Signatures
Set type: PubMedID
Association: gene-PubMedID associations by PubMedID of publication reporting gene signature
Measurement: association by data aggregation

Genes (40):
- ALAD (aminolevulinate dehydratase)
- ALAS2 (5'-aminolevulinate synthase 2)
- CRKL (CRK like proto-oncogene, adaptor protein)
- DAB2 (DAB adaptor protein 2)
- DYRK3 (dual specificity tyrosine phosphorylation regulated kinase 3)
- EPHB4 (EPH receptor B4)
- EPO (erythropoietin)
- FECH (ferrochelatase)
- GATA2 (GATA binding protein 2)
- GFI1B (growth factor independent 1B transcriptional repressor)
- GTF2I (general transcription factor IIi)
- GYPA (glycophorin A (MNS blood group))
- HBA1 (hemoglobin subunit alpha 1)
- HBA2 (hemoglobin subunit alpha 2)
- HBB (hemoglobin subunit beta)
- HBD (hemoglobin subunit delta)
- HBE1 (hemoglobin subunit epsilon 1)
- HBG1 (hemoglobin subunit gamma 1)
- HBG2 (hemoglobin subunit gamma 2)
- HBZ (hemoglobin subunit zeta)
- HEMGN (hemogen)
- JAK2 (Janus kinase 2)
- KIT (KIT proto-oncogene, receptor tyrosine kinase)
- KITLG (KIT ligand)
- KLF1 (KLF transcription factor 1)
- KLF3 (KLF transcription factor 3)
- LMO2 (LIM domain only 2)
- MYB (MYB proto-oncogene, transcription factor)
- NFE2 (nuclear factor, erythroid 2)
- NME1 (NME/NM23 nucleoside diphosphate kinase 1)
- PCYT1B (phosphate cytidylyltransferase 1B, choline)
- RUNX1 (RUNX family transcription factor 1)
- SAR1B (secretion associated Ras related GTPase 1B)
- SLC2A1 (solute carrier family 2 member 1)
- SMAD5 (SMAD family member 5)
- SP1 (Sp1 transcription factor)
- SPTA1 (spectrin alpha, erythrocytic 1)
- TAL1 (TAL bHLH transcription factor 1, erythroid differentiation factor)
- TFRC (transferrin receptor)
- TIMP1 (TIMP metallopeptidase inhibitor 1)

Gene set: 19922785-Table3
Study: PMID:19922785
Link: http://genesigdb.org/genesigdb/signaturedetail.jsp?signatureId=19922785-Table3
